Set: PMC6308911-mmc1.xlsx-ChEA IR IGH NGH-Unnamed 18 INSR
Species: Homo sapiens
Database: Enrichr library Rummagene kinases
Study: PMC6308911
Set type: gene sets mined from supplementary tables of open-access papers
Resource: https://rummagene.com/

Genes (93):
ACVR2A, ADAM33, AGFG2, AKAP9, ANGPT4, ANK3, APOB, AR, AVPR1A, BCL2L1, BMI1, CD302, CD38, CEP290, CLEC3B, COMMD3-BMI1, DAB1, DNASE1L1, DUSP1, DUSP2, DYNC1I1, EFS, EGFL6, ELMO1, ENC1,
EPHB3, EPHX2, ETS2, EZR, F3, FRAS1, FZD3, GABRE, GADD45A, GLIS1, GPC1, GPM6B, GPRC5C, GRB14, GSN, HNRNPA3, IGF1, IGF2BP1, IGF2BP3, IL6, ITGA3, KCNAB1, KIT, LEP, LRRC4C,
MAF, MBNL2, MTUS1, N4BP2, NCKAP5, NHLH1, OLFM2, OLFML1, PCDH9, PDE3A, PI15, PLXDC2, POSTN, PSPH, RAMP1, RBMS3, RC3H1, RGS20, RNPEP, RPA2, RUNX1T1, SCN3A, SCRN2, SCUBE3, SFRP2,
SLC16A12, SLC35A3, SMPDL3A, SRGN, TAFA2, TCF4, TLR3, TMEM165, TNFRSF10A, TNFRSF10B, TNFRSF10C, TNFRSF10D, TPM2, TSPAN1, TTC14, UTP20, XRCC1, ZNF521
